Gene set: decreased sterol level
Species: Mus musculus (genes given as human orthologs)
Database: Harmonizome dataset MPO Gene-Phenotype Associations
Description: reduction in the level of any of a group of predominantly unsaturated solid alcohols of the steroid group, usually with a hydroxyl group (OH) attached to the third carbon atom, and are present in the fatty tissues of plants and animals; sterols may be found either as free sterols, acylated, alkylated, sulfated, or linked to a glycoside moiety which can be itself acylated (Mammalian Phenotype Ontology, MP_0012225)
Link: http://www.informatics.jax.org/searches/Phat.cgi?id=MP:0012225
Set type: phenotype
Association: gene-phenotype associations from phenotyping studies of knockout mice
Measurement: association by various assays depending on phenotype

Genes (184):
ABCA1 ABCA7 ABCB4 ABCC6 ABCG5 ABCG8 ACADS ACOT11 ACOT13 ACTB ADGRF5 ADIPOR2 ADORA2B AEBP1 AGRP AHCYL1 AKAP9 ANGPTL3 ANGPTL4 APOA1 APOA2 APOA4 APOB APOBEC1 APOC3
APOE APOM BAG3 BHMT BPNT1 BTK CAT CBX6 CD44 CDH23 CES1 CHD7 CLPS CRHR2 CXCL14 CYP8B1 DBN1 DGAT1 DHCR24 DHCR7 DHRS2 DIO1 DLG2 DLL1 DNAJC15
DUSP1 ELMOD1 ELOVL6 ENTPD5 FA2H FABP2 FABP6 FAM117B FGL1 FOXA1 FOXO1 G6PC3 GATM GHR GHRHR GNAS GPAM GPIHBP1 GUSB HIF1AN HNF4A HPN HSD11B1 HTR2C IL10
IL1RN INPP5K INPPL1 IRS1 JAK1 KCNE3 KISS1R KIT KLB KMT5B KPNA1 LCAT LCH LDLR LIPA LPIN1 LPL MALRD1 MARK2 MARK4 MBP MBTPS1 MCF2L MGAT4B MIA2
MIER1 MIR122 MLXIPL MOGAT2 MSTN MTA1 MTTP MYO6 MYO7A MYSM1 NCOA3 NDST3 NPC1 NPC1L1 NR0B2 NR1D1 NR2C2 NR5A2 NSUN2 OED OSTM1 P2RY13 PABPC4 PARVB PCMT1
PCSK9 PCTP PDE10A PEMT PEX2 PHYH PIK3CB PITPNM1 PITX3 PLA2G12B PLP1 PLTP PLVAP PNLIP PNPLA2 PON2 POR PPARD PPARG PPARGC1B PRKAB1 PRKAR2B PRKCI RAPGEF3 RETREG3
RNF10 RORA SAMD4A SAR1B SC5D SCP2 SEC14L2 SEC16B SEC24A SERPINE1 SERTAD2 SETD1A SIK3 SLC16A2 SLC27A5 SLC51A SOAT2 SREBF1 SREBF2 STARD10 STARD4 SYT1 TBC1D10A TLR2 TMC6
TNFSF4 TRPC3 UBE3B UMOD USH1C UTS2 VANGL2 WWOX XPNPEP1
